microRNA set: Colorectal Neoplasms
Species: Mus musculus
Database: miEAA, miRWalk Diseases mature

microRNAs (1):
- mmu-miR-195a-5p
